GO term: obsolete vesicle tethering to Golgi
Species: Xenopus laevis
Database: Gene Ontology annotations
Description: OBSOLETE. The initial, indirect interaction between a transport vesicle membrane and the membrane of the Golgi. This interaction is mediated by tethering factors (or complexes), which interact with both membranes. Interaction can occur via direct binding to membrane phospholipids or membrane proteins, or via binding to vesicle coat proteins. This process is distinct from and prior fusion.
Identifier: GO:0099041
Aspect: biological process
Evidence codes: IEA electronic annotation; ISS sequence or structural similarity

Genes annotated directly (2):
- c9_10h17orf75.L (chromosome 9_10 C17orf75 homolog L homeolog): acts upstream of or within, IEA
- tbc1d23.S (TBC1 domain family member 23 S homeolog): acts upstream of or within, ISS
